Organism: Homo sapiens
Source: CellMarker 2.0
Tissue: Spleen
Condition: normal

Marker genes (9):
- IRF8 (interferon regulatory factor 8): experiment (PMID 32351704)
- TCF4 (transcription factor 4): experiment (PMID 32351704)
- IRF7 (interferon regulatory factor 7): experiment (PMID 32351704)
- LILRA4 (leukocyte immunoglobulin like receptor A4): experiment (PMID 32351704)
- C12orf75 (chromosome 12 open reading frame 75): experiment (PMID 32351704)
- SPIB (Spi-B transcription factor): experiment (PMID 32351704)
- CCDC50 (coiled-coil domain containing 50): experiment (PMID 32351704)
- ITM2C (integral membrane protein 2C): experiment (PMID 32351704)
- BCL11A (BCL11 transcription factor A): experiment (PMID 32351704)

Cell type: Plasmacytoid dendritic cell(pDC), Spleen
Cell Ontology: CL:0000784
Papers: Single-cell RNA sequencing reveals the heterogeneity of liver-resident immune cells in human. Cell discovery 2020 (PMID 32351704)
